Organism: Mus musculus
Source: miEAA, NPInter mature

microRNAs (5):
mmu-miR-135a-5p mmu-miR-135b-5p mmu-miR-140-5p mmu-miR-31-5p mmu-miR-409-3p

microRNA set: NONMMUG045629
